Organism: Sus scrofa
Source: Gene Ontology annotations
Aspect: biological process
Evidence codes: IEA electronic annotation; ISS sequence or structural similarity

Genes annotated directly (1):
- ADRB3 (adrenoceptor beta 3): involved in, IEA; ISS

Further genes annotated to more specific terms (8):
BDKRB1 DOCK5 INS KCNMA1 PGR RGS2 SOD1 TRPV4

GO term: negative regulation of smooth muscle contraction
Any process that stops, prevents, or reduces the frequency, rate or extent of smooth muscle contraction.
Identifier: GO:0045986
Synonyms: down regulation of smooth muscle contraction; down-regulation of smooth muscle contraction; downregulation of smooth muscle contraction
Parent terms: is a regulation of smooth muscle contraction; is a negative regulation of muscle contraction
Regulates: negatively regulates smooth muscle contraction
Child terms with annotated genes: smooth muscle relaxation of the bladder outlet (2); relaxation of vascular associated smooth muscle (5); negative regulation of vascular associated smooth muscle contraction (1)
